anterior segment dysgenesis 3
Homo sapiens, GenCC gene-disease validity submissions

Identifier: MONDO:0024456

Genes (1):
- FOXC1 (forkhead box C1): strong (autosomal dominant, Labcorp Genetics (formerly Invitae)) PMID:18694899 PMID:20881294
